# epoxide metabolic process

Organism: Saccharomyces cerevisiae S288C
Source: Gene Ontology annotations
Aspect: biological process
Evidence codes: IDA direct assay

The chemical reactions and pathways involving epoxides, compounds in which an oxygen atom is directly attached to two adjacent or non-adjacent carbon atoms of a carbon chain or ring system; thus cyclic ethers.

Genes annotated directly (1):
- YNR064C (epoxide hydrolase): involved in, IDA PMID:15769598

Identifier: GO:0097176
Synonyms: epoxide metabolism
Parent terms: is a metabolic process
